# CLCN1

Organism: Homo sapiens
Source: Harmonizome dataset Pathway Commons Protein-Protein Interactions
Set type: interacting protein
Association: protein-protein associations from low-throughput or high-throughput protein-protein interaction data
Measurement: association by data aggregation

chloride channel, voltage-sensitive 1. The CLCN family of voltage-dependent chloride channel genes comprises nine members (CLCN1-7, Ka and Kb) which demonstrate quite diverse functional characteristics while sharing significant sequence homology. The protein encoded by this gene regulates the electric excitability of the skeletal muscle membrane. Mutations in this gene cause two forms of inherited human muscle disorders: recessive generalized myotonia congenita (Becker) and dominant myotonia (Thomsen). Alternative splicing results in multiple transcript variants. [provided by RefSeq, Mar 2012] (NCBI Entrez Gene Database, 1180)

Genes (1):
SP1

Link: http://www.ncbi.nlm.nih.gov/gene/1180
